Pongo abelii: curated Gene Ontology annotations (part 17 of 20)
Source: UniProt-GOA
Evidence codes: IC inferred by curator; IDA direct assay; ISS sequence or structural similarity; NAS non-traceable author statement; ND no data

alpha-1,3-mannosylglycoprotein 4-beta-N-acetylglucosaminyltransferase activity (molecular function, GO:0008454)
- MGAT4A: enables, ISS

alpha-1,4-glucan glucosyltransferase (UDP-glucose donor) activity (molecular function, GO:0004373)
- GYS1: enables, ISS

alpha-1,4-glucosidase activity (molecular function, GO:0004558)
- GAA: enables, ISS

alpha-ketoglutarate transmembrane transporter activity (molecular function, GO:0015139)
- SLC22A7: enables, ISS

alpha-mannosidase activity (molecular function, GO:0004559)
- MAN2B2: enables, ISS

alpha-tubulin binding (molecular function, GO:0043014)
- BEX4: enables, ISS

amidinotransferase activity (molecular function, GO:0015067)
- GATM (Glycine amidinotransferase, mitochondrial): enables, ISS

amine N-methyltransferase activity (molecular function, GO:0030748)
- INMT: enables, ISS

amino acid:proton symporter activity (molecular function, GO:0005280)
- SLC25A22: enables, ISS

amino acid:sodium symporter activity (molecular function, GO:0005283)
- SLC38A1: enables, ISS

aminoacyl-tRNA deacylase activity (molecular function, GO:0002161)
- AARS1: enables, ISS
- LARS1: enables, ISS

aminoacylase activity (molecular function, GO:0004046)
- ACY1 (Aminoacylase-1): enables, ISS

aminobutyraldehyde dehydrogenase (NAD+) activity (molecular function, GO:0019145)
- ALDH9A1: enables, ISS

aminopeptidase activity (molecular function, GO:0004177)
- XPNPEP3: enables, ISS

ammonium channel activity (molecular function, GO:0008519)
- RHCG: enables, ISS
- AQP1: enables, ISS

amyloid-beta binding (molecular function, GO:0001540)
- TGFB2: enables, ISS

androgen binding (molecular function, GO:0005497)
- SLC39A9: enables, ISS

androsterone dehydrogenase [NAD(P)+] activity (molecular function, GO:0047023)
- AKR1C3: enables, ISS
- AKR1C1: enables, ISS

angiostatin binding (molecular function, GO:0043532)
- ATP5IF1: enables, ISS

ankyrin binding (molecular function, GO:0030506)
- RHCG: enables, ISS

antiporter activity (molecular function, GO:0015297)
- UCP2: enables, ISS
- SLC47A1: enables, ISS
- SLC22A8: enables, ISS
- SLC47A2: enables, ISS
- SLC7A8: enables, ISS
- CLCN3: enables, ISS

arachidonate 12(S)-lipoxygenase activity (molecular function, GO:0004052)
- ALOX15: enables, ISS

arachidonate 15-lipoxygenase activity (molecular function, GO:0050473)
- ALOX15: enables, ISS

arachidonate epoxygenase activity (molecular function, GO:0008392)
- DKFZp469M2229: enables, ISS

arachidonate-CoA ligase activity (molecular function, GO:0047676)
- ACSL3: enables, ISS

arginine binding (molecular function, GO:0034618)
- CASTOR1: enables, ISS

arginine-tRNA ligase activity (molecular function, GO:0004814)
- RARS1: enables, ISS
- RARS2: enables, ISS

aspartate-tRNA ligase activity (molecular function, GO:0004815)
- DARS1: enables, ISS

aspartate:glutamate, proton antiporter activity (molecular function, GO:0000515)
- SLC25A12: enables, ISS (occurs in mitochondrial inner membrane); enables, ISS

aspartic endopeptidase activity, intramembrane cleaving (molecular function, GO:0042500)
- PSEN2: enables, ISS
- PSEN1: enables, ISS

aspartoacylase activity (molecular function, GO:0019807)
- ASPA: enables, ISS

beta,beta-carotene-9',10'-cleaving oxygenase activity (molecular function, GO:0102076)
- BCO2: enables, ISS

beta-N-acetylglucosaminylglycopeptide beta-1,4-galactosyltransferase activity (molecular function, GO:0003831)
- B4GALT3: enables, ISS

beta-N-acetylhexosaminidase activity (molecular function, GO:0004563)
- HEXA: enables, ISS

beta-alanine:pyruvate transaminase activity (molecular function, GO:0016223)
- AGXT2: enables, ISS

beta-catenin binding (molecular function, GO:0008013)
- CXADR: enables, ISS

beta-galactosidase activity (molecular function, GO:0004565)
- GLB1: enables, ISS
- GBA3: enables, ISS

beta-glucosidase activity (molecular function, GO:0008422)
- GBA3: enables, ISS

beta-tubulin binding (molecular function, GO:0048487)
- FGF13: enables, ISS

beta-ureidopropionase activity (molecular function, GO:0003837)
- UPB1: enables, ISS

betaine-homocysteine S-methyltransferase activity (molecular function, GO:0047150)
- BHMT: enables, ISS

bicarbonate transmembrane transporter activity (molecular function, GO:0015106)
- CFTR: enables, ISS

bile acid binding (molecular function, GO:0032052)
- AKR1C1: enables, ISS

bis(5'-adenosyl)-pentaphosphatase activity (molecular function, GO:0034432)
- ENPP3: enables, ISS

bis(5'-adenosyl)-triphosphatase activity (molecular function, GO:0047710)
- ENPP3: enables, ISS

bis(5'-nucleosyl)-tetraphosphatase (asymmetrical) activity (molecular function, GO:0004081)
- GARS1: enables, ISS
- ENPP3: enables, ISS; enables, ISS (has input P(1),P(3)-bis(5'-adenosyl) triphosphate(4-); has input P(1),P(4)-bis(5'-guanosyl) tetraphosphate(4-))

bisphosphoglycerate 3-phosphatase activity (molecular function, GO:0034417)
- MINPP1: enables, ISS

bisphosphoglycerate mutase activity (molecular function, GO:0004082)
- PGAM1 (Phosphoglycerate mutase 1): enables, ISS

branched-chain amino acid transmembrane transporter activity (molecular function, GO:0015658)
- SLC25A44: enables, ISS

branched-chain amino acid:sodium symporter activity (molecular function, GO:0015657)
- SLC6A15: enables, ISS

broad specificity oxidative DNA demethylase activity (molecular function, GO:0035516)
- FTO: enables, ISS

butanol dehydrogenase (NAD+) activity (molecular function, GO:1990362)
- ADH1A: enables, ISS

cAMP binding (molecular function, GO:0030552)
- PRKAR1A: enables, ISS

cAMP-dependent protein kinase inhibitor activity (molecular function, GO:0004862)
- PJA2: enables, ISS

cAMP-dependent protein kinase regulator activity (molecular function, GO:0008603)
- PRKAR1A: enables, ISS

cadmium ion transmembrane transporter activity (molecular function, GO:0015086)
- SLC39A14: enables, ISS

calcium channel activity (molecular function, GO:0005262)
- PANX1: enables, ISS
- TMCO1: enables, ISS
- SEC61A1: enables, ISS

calcium ion binding (molecular function, GO:0005509)
- RGN: enables, ISS
- GCA: enables, ISS
- CHP1: enables, ISS
- SLC25A12: enables, ISS
- CAPN1: enables, ISS
- NELL2: enables, ISS
- C2CD5: enables, ISS
- ANXA1: enables, ISS
- SYT10: enables, ISS
- ATP2C1: enables, ISS
- CALB1 (Calbindin): enables, ISS
- CDH2: enables, ISS
- LOXL2: enables, ISS
- TNNC1 (Troponin C, slow skeletal and cardiac muscles): enables, ISS
- ENPP3: enables, ISS
- PLA2G4A: enables, ISS

calcium-dependent cysteine-type endopeptidase activity (molecular function, GO:0004198)
- CAPN1: enables, ISS

calcium-dependent phospholipid binding (molecular function, GO:0005544)
- C2CD5: enables, ISS
- ANXA1: enables, ISS
- CPNE3: enables, ISS
- PLA2G4A: enables, ISS

calcium-dependent protein binding (molecular function, GO:0048306)
- CHP1: enables, ISS
- CPNE3: enables, ISS

calcium/calmodulin-dependent protein kinase activity (molecular function, GO:0004683)
- CAMK2A: enables, ISS

calmodulin binding (molecular function, GO:0005516)
- ATP5IF1: enables, ISS

carbon dioxide transmembrane transporter activity (molecular function, GO:0035379)
- RHCG: enables, ISS
- AQP1: enables, ISS

carbonate dehydratase activity (molecular function, GO:0004089)
- CA11 (Carbonic anhydrase-related protein 11): NOT enables, NAS PMID:9878252

carbonyl reductase (NADPH) activity (molecular function, GO:0004090)
- CBR1: enables, ISS
- DHRS4: enables, ISS

carboxy-lyase activity (molecular function, GO:0016831)
- ECHDC1: enables, ISS

carboxylesterase activity (molecular function, GO:0106435)
- ALDH2: enables, ISS

carboxylic acid binding (molecular function, GO:0031406)
- AKR1C1: enables, ISS

carboxypeptidase activity (molecular function, GO:0004180)
- CNDP2: enables, ISS

cardiolipin binding (molecular function, GO:1901612)
- OPA1: enables, ISS
- RPE65: enables, ISS

cargo receptor activity (molecular function, GO:0038024)
- SURF4: enables, ISS

carnitine transmembrane transporter activity (molecular function, GO:0015226)
- SLC16A9: enables, ISS

cation binding (molecular function, GO:0043169)
- PARN: enables, ISS

cell adhesion molecule binding (molecular function, GO:0050839)
- CXADR: enables, ISS

cell-cell adhesion mediator activity (molecular function, GO:0098632)
- CLSTN3: enables, ISS

ceramide 1-phosphate binding (molecular function, GO:1902387)
- PLA2G4A: enables, ISS

ceramide binding (molecular function, GO:0097001)
- CERT1: enables, ISS

ceramide kinase activity (molecular function, GO:0001729)
- AGK: enables, ISS

ceramide transfer activity (molecular function, GO:0120017)
- CERT1: enables, ISS

channel activator activity (molecular function, GO:0099103)
- ARFGAP2: enables, ISS

chitin binding (molecular function, GO:0008061)
- CHI3L1: enables, ISS

chitobiosyldiphosphodolichol beta-mannosyltransferase activity (molecular function, GO:0004578)
- ALG1: enables, ISS

chloride channel activity (molecular function, GO:0005254)
- CFTR: enables, ISS
- GABRG2: enables, ISS
- DKFZp469H092: contributes to, ISS

chloride channel inhibitor activity (molecular function, GO:0019869)
- CFTR: enables, ISS

chloride transmembrane transporter activity (molecular function, GO:0015108)
- CFTR: enables, ISS
- DKFZp469M0716: enables, ISS

chloride:bicarbonate antiporter activity (molecular function, GO:0140900)
- SLC26A7: enables, ISS
- SLC4A2: enables, ISS
- SLC4A3: enables, ISS

cholesterol binding (molecular function, GO:0015485)
- GRAMD1C: enables, ISS
- GPR155: enables, ISS
- NFE2L1: enables, ISS PMID:29149604

cholesterol transfer activity (molecular function, GO:0120020)
- GRAMD1C: enables, ISS

choline transmembrane transporter activity (molecular function, GO:0015220)
- SLC35F5: enables, ISS
- SLC44A2: enables, ISS
- SLC22A2: enables, ISS

chromatin DNA binding (molecular function, GO:0031490)
- PPARGC1A: enables, ISS
- GRHL1: enables, ISS
- CLOCK: enables, ISS
- DHX9: enables, ISS

chromatin binding (molecular function, GO:0003682)
- SSBP1: enables, ISS
- MEF2A: enables, ISS
- HDAC3: enables, ISS
- RNF8: enables, ISS
- SAFB: enables, ISS
- DHX30: enables, ISS
- IKZF5: enables, ISS
- NUDT21: enables, ISS
- PRKAA1: enables, ISS
- OBI1: enables, ISS
- KAT5: enables, ISS
- SIRT2: enables, ISS
- FMR1: enables, ISS
- PRKAA2: enables, ISS
- DDX1: enables, ISS
- DKFZp468I1913: enables, ISS PMID:12817026

chromatin-protein adaptor activity (molecular function, GO:0140463)
- NBN: enables, ISS
- HTATSF1: enables, ISS
- RAD17: enables, ISS

cis-trans isomerase activity (molecular function, GO:0016859)
- DEGS1: enables, ISS

class I DNA-(apurinic or apyrimidinic site) endonuclease activity (molecular function, GO:0140078)
- RPS3: enables, ISS

clathrin binding (molecular function, GO:0030276)
- PIK3C2A: enables, ISS

cobalamin binding (molecular function, GO:0031419)
- TCN2: enables, ISS
- MMUT: enables, ISS

coenzyme A binding (molecular function, GO:0120225)
- NME1: enables, ISS

connexin binding (molecular function, GO:0071253)
- CXADR: enables, ISS

copper chaperone activity (molecular function, GO:0016531)
- COX11: enables, ISS

copper ion binding (molecular function, GO:0005507)
- SLC31A1: enables, ISS
- DKFZp469G0520: enables, ISS
- SNCA: enables, ISS
- LOXL2: enables, ISS

copper ion transmembrane transporter activity (molecular function, GO:0005375)
- SLC31A1: enables, ISS

creatine transmembrane transporter activity (molecular function, GO:0005308)
- SLC16A9: enables, ISS

cullin family protein binding (molecular function, GO:0097602)
- DCUN1D3: enables, ISS
- DCUN1D5: enables, ISS

cyclic-GMP-AMP hydrolase activity (molecular function, GO:0106177)
- ENPP3: enables, ISS

cyclin-dependent protein serine/threonine kinase activity (molecular function, GO:0004693)
- CDK1: enables, ISS

cysteine desulfurase activity (molecular function, GO:0031071)
- NFS1: enables, ISS

cysteine dioxygenase activity (molecular function, GO:0017172)
- CDO1 (Cysteine dioxygenase type 1): enables, ISS

cysteine-type deubiquitinase activity (molecular function, GO:0004843)
- DESI2: enables, ISS
- UBP5: enables, ISS
- USP20: enables, ISS
- USP46: enables, ISS
- USP4: enables, ISS
- MINDY4 (Probable ubiquitin carboxyl-terminal hydrolase MINDY-4): enables, ISS
- USP18: enables, ISS
- CYLD: enables, ISS
- USP33: enables, ISS
- USP39: enables, ISS

cysteine-type endopeptidase activity (molecular function, GO:0004197)
- LGMN: enables, ISS
- USP20: enables, ISS
- CTSB: enables, ISS
- USP33: enables, ISS
- CASP8: enables, ISS

cysteine-type endopeptidase inhibitor activity involved in apoptotic process (molecular function, GO:0043027)
- BIRC5: enables, ISS
- TNFAIP8: enables, ISS

cysteine-type peptidase activity (molecular function, GO:0008234)
- ATG4A: enables, ISS

cystine:glutamate antiporter activity (molecular function, GO:0015327)
- SLC7A11: enables, ISS

cytidine deaminase activity (molecular function, GO:0004126)
- CDADC1: enables, ISS

cytochrome-c oxidase activity (molecular function, GO:0004129)
- MT-CO1: enables, ISS; contributes to, ISS
- MT-CO2: enables, ISS; contributes to, ISS
- MT-CO3: enables, ISS

cytokine activity (molecular function, GO:0005125)
- TIMP1: enables, ISS

dAMP kinase activity (molecular function, GO:0047506)
- AK4: enables, ISS

dCMP deaminase activity (molecular function, GO:0004132)
- DCTD: enables, ISS

dCMP kinase activity (molecular function, GO:0036431)
- AK4: enables, ISS

dCTP deaminase activity (molecular function, GO:0008829)
- CDADC1: enables, ISS

damaged DNA binding (molecular function, GO:0003684)
- RPA1: enables, ISS
- RPA2: enables, ISS

deSUMOylase activity (molecular function, GO:0016929)
- SENP1: enables, ISS
- HINT1: enables, ISS
- SENP2: enables, ISS

deUFMylase activity (molecular function, GO:0071567)
- UFSP2: enables, ISS

dehydroascorbic acid transmembrane transporter activity (molecular function, GO:0033300)
- DKFZp469O1635: enables, ISS

delayed rectifier potassium channel activity (molecular function, GO:0005251)
- KCNE1: enables, ISS

delta(3)-delta(2)-enoyl-CoA isomerase activity (molecular function, GO:0004165)
- EHHADH: enables, ISS

deoxycytidyl transferase activity (molecular function, GO:0017125)
- REV1: enables, ISS

deoxynucleotide transmembrane transporter activity (molecular function, GO:0030233)
- SLC25A19: NOT enables, ISS

deubiquitinase activator activity (molecular function, GO:0035800)
- WDR48: enables, ISS

diamine oxidase activity (molecular function, GO:0052597)
- DKFZp469G0520: enables, ISS

dihydrolipoyl dehydrogenase (NADH) activity (molecular function, GO:0004148)
- DLD: enables, ISS

dihydroorotate dehydrogenase (quinone) activity (molecular function, GO:0106430)
- DHODH: enables, ISS

dihydropyrimidine dehydrogenase (NADP+) activity (molecular function, GO:0017113)
- DPYD: enables, ISS

dipeptidase activity (molecular function, GO:0016805)
- CNDP2: enables, ISS

dipeptide uniporter activity (molecular function, GO:0160178)
- MFSD1: enables, ISS (has input CHEBI:191202; has start location lysosomal lumen; has target end location cytosol)

dipeptidyl-peptidase activity (molecular function, GO:0008239)
- CTSC: enables, ISS

disulfide oxidoreductase activity (molecular function, GO:0015036)
- TMX2: enables, ISS

dol-P-Man:GlcN-acyl-PI alpha-1,4-mannosyltransferase activity (molecular function, GO:0180041)
- PIGM: enables, ISS

dolichyl pyrophosphate Man9GlcNAc2 alpha-1,3-glucosyltransferase activity (molecular function, GO:0042281)
- ALG6: enables, ISS

dolichyl-diphosphooligosaccharide-protein glycotransferase activity (molecular function, GO:0004579)
- STT3A: enables, ISS

double-stranded DNA binding (molecular function, GO:0003690)
- WDR48: enables, ISS
- SMAD2: enables, ISS
- CENPX: contributes to, ISS
- MTERF1: enables, ISS
- DHX35: enables, ISS
- DHX9: enables, ISS

double-stranded DNA helicase activity (molecular function, GO:0036121)
- RECQL: enables, ISS

double-stranded RNA binding (molecular function, GO:0003725)
- DKFZp459F079: enables, ISS
- ZNF346: enables, ISS
- PRKRIP1: enables, ISS
- DHX15: enables, ISS
- ILF2: enables, ISS
- DHX35: enables, ISS
- A1CF: NOT enables, ISS
- DHX9: enables, ISS

double-stranded telomeric DNA binding (molecular function, GO:0003691)
- ZBTB48: enables, ISS

dynactin binding (molecular function, GO:0034452)
- RUFY3: enables, ISS
- SNX6: enables, ISS

dynein complex binding (molecular function, GO:0070840)
- FMR1: enables, ISS

dynein light intermediate chain binding (molecular function, GO:0051959)
- RAB11A: enables, ISS

electron transfer activity (molecular function, GO:0009055)
- ETFA: enables, ISS
- ETFB: enables, ISS

endopeptidase activity (molecular function, GO:0004175)
- RHBDD1: enables, ISS PMID:22624035
- CTSB: enables, ISS

endoplasmic reticulum signal sequence receptor activity (molecular function, GO:0030942)
- SRP54: enables, ISS

enoyl-CoA hydratase activity (molecular function, GO:0004300)
- ECHS1: enables, ISS
- EHHADH: enables, ISS

enterobactin binding (molecular function, GO:1903981)
- ALB (Albumin): enables, ISS

enzyme activator activity (molecular function, GO:0008047)
- RAMAC: enables, ISS

enzyme binding (molecular function, GO:0019899)
- HDHD2 (Haloacid dehalogenase-like hydrolase domain-containing protein 2): enables, ISS
- HACD2: enables, ISS
- HACD3: enables, ISS

enzyme inhibitor activity (molecular function, GO:0004857)
- CCAR2: enables, ISS

enzyme regulator activity (molecular function, GO:0030234)
- WDR6: enables, ISS
- MAT2B: enables, ISS

enzyme-substrate adaptor activity (molecular function, GO:0140767)
- MAPKAP1: enables, ISS
- QTRT2: enables, ISS

estradiol 17-beta-dehydrogenase [NAD(P)+] activity (molecular function, GO:0004303)
- AKR1C3: enables, ISS
- AKR1C1: enables, ISS

estrogen 16-alpha-hydroxylase activity (molecular function, GO:0101020)
- CYP1A2: enables, ISS

estrogen 2-hydroxylase activity (molecular function, GO:0101021)
- CYP1A2: enables, ISS

ethanolamine transmembrane transporter activity (molecular function, GO:0034228)
- SLC44A2: enables, ISS

ethanolaminephosphotransferase activity (molecular function, GO:0004307)
- SELENOI: enables, ISS

eukaryotic initiation factor 4E binding (molecular function, GO:0008190)
- EIF4EBP1: enables, ISS
- ANGEL1: enables, ISS

exo-alpha-sialidase activity (molecular function, GO:0004308)
- NEU1: enables, ISS

exon-exon junction complex binding (molecular function, GO:1990448)
- CPSF6: enables, ISS

exonuclease activity (molecular function, GO:0004527)
- AEN: enables, ISS

exoribonuclease II activity (molecular function, GO:0008859)
- DIS3L: enables, ISS

extracellular ligand-gated monoatomic ion channel activity (molecular function, GO:0005230)
- GRIA2: enables, ISS

extracellular matrix binding (molecular function, GO:0050840)
- THSD1: enables, ISS

farnesal dehydrogenase (NAD+) activity (molecular function, GO:0120553)
- ALDH3A2: enables, ISS

farnesyl diphosphate kinase activity (molecular function, GO:0047887)
- NME1: enables, ISS

farnesylcysteine lyase activity (molecular function, GO:0102149)
- PCYOX1: enables, ISS

fatty acid elongase activity (molecular function, GO:0009922)
- ELOVL5: enables, ISS

fatty acid-CoA ligase activity (molecular function, GO:0120515)
- ACSL3: enables, ISS

fatty acyl-CoA hydrolase activity (molecular function, GO:0047617)
- ACOT13: enables, ISS
- ACAA2: enables, ISS

fatty aldehyde dehydrogenase (NAD+) activity (molecular function, GO:0102673)
- ALDH3A2: enables, ISS

ferric iron binding (molecular function, GO:0008199)
- MIOX: enables, ISS

ferrous iron binding (molecular function, GO:0008198)
- CDO1: enables, ISS
- FTO: enables, ISS
- DPH3: enables, ISS

ferroxidase activity (molecular function, GO:0004322)
- FTH1: enables, ISS

fibroblast growth factor binding (molecular function, GO:0017134)
- API5: enables, ISS

fibroblast growth factor receptor binding (molecular function, GO:0005104)
- FGF1: enables, ISS

filamin binding (molecular function, GO:0031005)
- FBLIM1: enables, ISS

formaldehyde dehydrogenase (NAD+) activity (molecular function, GO:0018467)
- ALDH9A1: enables, ISS

formate-tetrahydrofolate ligase activity (molecular function, GO:0004329)
- MTHFD1: enables, ISS

formylmethionine deformylase activity (molecular function, GO:0008463)
- ACY1: enables, ISS

formyltetrahydrofolate dehydrogenase activity (molecular function, GO:0016155)
- ALDH1L1: enables, ISS; enables, ISS (causally upstream of glycine biosynthetic process)

fructokinase activity (molecular function, GO:0008865)
- HK1: enables, ISS

fructose transmembrane transporter activity (molecular function, GO:0005353)
- SLC2A3: NOT enables, ISS
- SLC2A5: enables, ISS

fructose-1-phosphatase activity (molecular function, GO:0103026)
- IMPA1: enables, ISS

fructose-1-phosphate aldolase activity (molecular function, GO:0061609)
- ALDOB: enables, ISS

fructose-2,6-bisphosphate 2-phosphatase activity (molecular function, GO:0004331)
- PFKFB3: enables, ISS
- PFKFB2: enables, ISS

fructose-bisphosphate aldolase activity (molecular function, GO:0004332)
- ALDOA: enables, ISS
- ALDOB: enables, ISS

fumarylpyruvate hydrolase activity (molecular function, GO:0034545)
- FAHD1: enables, ISS

galactose 1-dehydrogenase (NADP+) activity (molecular function, GO:0047910)
- DHDH: enables, ISS

galactose transmembrane transporter activity (molecular function, GO:0005354)
- SLC2A3: enables, ISS

galactosylceramidase activity (molecular function, GO:0004336)
- GBA3: enables, ISS
- GBA1: enables, ISS

galactosylgalactosylglucosylceramide beta-D-acetylgalactosaminyltransferase activity (molecular function, GO:0047273)
- B3GALNT1: enables, ISS

gamma-butyrobetaine dioxygenase activity (molecular function, GO:0008336)
- BBOX1: enables, ISS

ganglioside binding (molecular function, GO:0035594)
- CLIP3: enables, ISS

gap junction hemi-channel activity (molecular function, GO:0055077)
- PANX1: NOT enables, ISS

geranylgeranyl diphosphate reductase activity (molecular function, GO:0102067)
- AKR1C3: enables, ISS

glial cell-derived neurotrophic factor receptor activity (molecular function, GO:0016167)
- GFRA2: enables, ISS

glucokinase activity (molecular function, GO:0004340)
- HK1: enables, ISS

gluconolactonase activity (molecular function, GO:0004341)
- RGN: enables, ISS

glucosamine 6-phosphate N-acetyltransferase activity (molecular function, GO:0004343)
- GNPNAT1 (Glucosamine 6-phosphate N-acetyltransferase): enables, ISS

glucosamine kinase activity (molecular function, GO:0047931)
- HK1: enables, ISS

glucosamine-6-phosphate deaminase activity (molecular function, GO:0004342)
- GNPDA1: enables, ISS

glucose 1-dehydrogenase [NAD(P)+] activity (molecular function, GO:0047936)
- DHDH: enables, ISS

glucose-1,6-bisphosphate synthase activity (molecular function, GO:0047933)
- PGM2L1 (Glucose 1,6-bisphosphate synthase): enables, ISS

glucose-1-phosphatase activity (molecular function, GO:0008877)
- IMPA1: enables, ISS

glucose-6-phosphatase activity (molecular function, GO:0004346)
- IMPA1: enables, ISS

glucose-6-phosphate 1-epimerase activity (molecular function, GO:0047938)
- GPI: enables, ISS

glucose-6-phosphate isomerase activity (molecular function, GO:0004347)
- GPI: enables, ISS

glucosylceramidase activity (molecular function, GO:0004348)
- GBA3: enables, ISS
- GBA1: enables, ISS

glucosyltransferase activity (molecular function, GO:0046527)
- GBA1: enables, ISS

glucuronolactone reductase activity (molecular function, GO:0047941)
- AKR1A1: enables, ISS

glucuronosyltransferase activity (molecular function, GO:0015020)
- B4GAT1: enables, ISS

glutamate 5-kinase activity (molecular function, GO:0004349)
- ALDH18A1: enables, ISS

glutamate decarboxylase activity (molecular function, GO:0004351)
- GAD1: enables, ISS

glutamate receptor activity (molecular function, GO:0008066)
- GRM7: enables, ISS

glutamate-5-semialdehyde dehydrogenase (NADP+) activity (molecular function, GO:0004350)
- ALDH18A1: enables, ISS

glutamate-gated receptor activity (molecular function, GO:0004970)
- GRIA2: enables, ISS

glutathione transferase activity (molecular function, GO:0004364)
- GSTM2: enables, ISS
- GSTP1: enables, ISS

glyceraldehyde-3-phosphate dehydrogenase (NAD+) (phosphorylating) activity (molecular function, GO:0004365)
- GAPDH: enables, ISS

glycerol dehydrogenase (NADP+) activity (molecular function, GO:0047956)
- AKR1A1: enables, ISS

glycerol transmembrane transporter activity (molecular function, GO:0015168)
- AQP1: enables, ISS

glycerol-2-phosphatase activity (molecular function, GO:0047954)
- IMPA1: enables, ISS

glycerol-3-phosphate O-acyltransferase activity (molecular function, GO:0004366)
- GPAT4: enables, ISS

glycerol-3-phosphate dehydrogenase (NAD+) activity (molecular function, GO:0141152)
- GPD1L (Glycerol-3-phosphate dehydrogenase 1-like protein): enables, ISS
- GPD1: enables, ISS

glycerophosphocholine cholinephosphodiesterase activity (molecular function, GO:0047390)
- ENPP6: enables, ISS

glycerophospholipase activity (molecular function, GO:0004620)
- ABHD16A: enables, ISS
- LYPLA1: enables, ISS
- PLAAT3: enables, ISS

glycerophospholipid phospholipase A1 activity (molecular function, GO:0008970)
- PLAAT3: enables, ISS

glycine N-acyltransferase activity (molecular function, GO:0047961)
- GLYAT: enables, ISS

glycine N-benzoyltransferase activity (molecular function, GO:0047962)
- GLYAT: enables, ISS

glycine amidinotransferase activity (molecular function, GO:0015068)
- GATM: enables, ISS

glycine hydroxymethyltransferase activity (molecular function, GO:0004372)
- SHMT1: enables, ISS

glycine-tRNA ligase activity (molecular function, GO:0004820)
- GARS1: enables, ISS

glycine:sodium symporter activity (molecular function, GO:0015375)
- SLC38A4: enables, ISS
- SLC6A19: enables, ISS
- SLC38A1: enables, ISS

glycoprotein 6-alpha-L-fucosyltransferase activity (molecular function, GO:0008424)
- FUT8: enables, ISS

glycosylceramidase activity (molecular function, GO:0017042)
- GBA3: enables, ISS

glycosyltransferase activity (molecular function, GO:0016757)
- PGAP4: enables, ISS

glycylpeptide N-tetradecanoyltransferase activity (molecular function, GO:0004379)
- NMT1: enables, ISS

group III metabotropic glutamate receptor activity (molecular function, GO:0001642)
- GRM7: enables, ISS

growth factor activity (molecular function, GO:0008083)
- FGF1: enables, ISS

guanine deaminase activity (molecular function, GO:0008892)
- GDA (Guanine deaminase): enables, ISS

guanyl-nucleotide exchange factor activity (molecular function, GO:0005085)
- FARP1: enables, ISS
- LAMTOR1: contributes to, ISS
- SH3BP5L (SH3 domain-binding protein 5-like): enables, ISS
- LAMTOR4: contributes to, ISS
- EIF2B1: enables, ISS PMID:27023709
- RIC8A: enables, ISS
- NUCB1: enables, ISS
- RASGEF1B (Ras-GEF domain-containing family member 1B): enables, ISS
- LAMTOR3: contributes to, ISS

heme binding (molecular function, GO:0020037)
- PGRMC1: enables, ISS
- NOX4: enables, ISS
- CYP1A2: enables, ISS
- SDHD: enables, ISS
- DKFZp470D2211: enables, ISS
- JAK2: enables, ISS

heme oxygenase (decyclizing) activity (molecular function, GO:0004392)
- HMOX1: enables, ISS

heparan sulfate 2-sulfotransferase activity (molecular function, GO:0004394)
- HS2ST1: enables, ISS

heparan sulfate binding (molecular function, GO:1904399)
- GFRA2: enables, ISS

heparin binding (molecular function, GO:0008201)
- FGF1: enables, ISS
- DKFZp469G0520: enables, ISS

hexokinase activity (molecular function, GO:0004396)
- HK1: enables, ISS

high-density lipoprotein particle receptor activity (molecular function, GO:0070506)
- ILDR1: enables, ISS

histamine N-methyltransferase activity (molecular function, GO:0046539)
- HNMT: enables, ISS

histidine-tRNA ligase activity (molecular function, GO:0004821)
- HARS1: enables, ISS
- HARS2: enables, ISS

histone H2A acetyltransferase activity (molecular function, GO:0043998)
- KAT5: enables, ISS

histone H2AK119 ubiquitin ligase activity (molecular function, GO:0140862)
- RNF2: enables, ISS

histone H2AS1 kinase activity (molecular function, GO:0044024)
- RPS6KA5: enables, ISS

histone H2BS36 kinase activity (molecular function, GO:0140823)
- PRKAA1: enables, ISS
- PRKAA2: enables, ISS

histone H3 reader activity (molecular function, GO:0140006)
- FMR1: enables, ISS

histone H3K14ac reader activity (molecular function, GO:0140015)
- BRD7: enables, ISS

histone H3K14ub reader activity (molecular function, GO:0140258)
- SUV39H1: enables, ISS

histone H3K36me3 reader activity (molecular function, GO:0140003)
- MTF2: enables, ISS

histone H3K4me3 reader activity (molecular function, GO:0140002)
- SPIN1: enables, ISS
- SPIN3 (Spindlin-3): enables, ISS
- SPIN2: enables, ISS

histone H3K9 methyltransferase activity (molecular function, GO:0046974)
- SUV39H1: enables, ISS

histone H3K9me2 methyltransferase activity (molecular function, GO:0140947)
- SUV39H1: enables, ISS

histone H3R2 demethylase activity (molecular function, GO:0033746)
- JMJD6: enables, ISS

histone H3Y41 kinase activity (molecular function, GO:0035401)
- JAK2: enables, ISS

histone H4 acetyltransferase activity (molecular function, GO:0010485)
- NAA50: enables, ISS
- ING3: contributes to, ISS

histone H4K16 deacetylase activity, NAD-dependent (molecular function, GO:0046970)
- SIRT2: enables, ISS

histone H4K16ac reader activity (molecular function, GO:0140046)
- MSL3: enables, ISS

histone H4K20me2 reader activity (molecular function, GO:0140005)
- KDM4A (Lysine-specific demethylase 4A): enables, ISS
- L3MBTL2 (Lethal(3)malignant brain tumor-like protein 2): enables, ISS

histone H4R3 demethylase activity (molecular function, GO:0033749)
- JMJD6: enables, ISS

histone H4R3 methyltransferase activity (molecular function, GO:0044020)
- PRMT5: enables, ISS

histone acetyltransferase activity (molecular function, GO:0004402)
- KAT5: enables, ISS
- CLOCK: enables, ISS

histone acetyltransferase binding (molecular function, GO:0035035)
- MEF2A: enables, ISS

histone benzoyllysine debenzoylase activity (molecular function, GO:0140228)
- SIRT2: enables, ISS

histone binding (molecular function, GO:0042393)
- RNF8: enables, ISS
- SART3: enables, ISS
- GLYR1: enables, ISS
- VPS72: enables, ISS

histone chaperone activity (molecular function, GO:0140713)
- VPS72: enables, ISS

histone deacetylase activity (molecular function, GO:0004407)
- HDAC1: enables, ISS
- SIRT2: enables, ISS

histone deacetylase activity, hydrolytic mechanism (molecular function, GO:0141221)
- HDAC3: enables, ISS
- HDAC1: enables, ISS
